Organism: Homo sapiens
Source: miEAA, GO Annotations indirect mature

microRNAs (119):
hsa-let-7a-5p, hsa-let-7b-5p, hsa-let-7c-5p, hsa-let-7d-5p, hsa-let-7e-5p, hsa-let-7f-5p, hsa-let-7g-5p, hsa-let-7i-5p, hsa-miR-1-3p, hsa-miR-106b-5p, hsa-miR-122-5p, hsa-miR-1247-3p, hsa-miR-1252-5p, hsa-miR-127-5p, hsa-miR-1277-5p, hsa-miR-128-3p, hsa-miR-129-5p, hsa-miR-1293, hsa-miR-17-5p, hsa-miR-194-3p, hsa-miR-202-3p, hsa-miR-20a-5p, hsa-miR-20b-5p, hsa-miR-21-5p, hsa-miR-210-3p,
hsa-miR-214-5p, hsa-miR-216a-3p, hsa-miR-26b-5p, hsa-miR-27a-3p, hsa-miR-27b-3p, hsa-miR-302c-5p, hsa-miR-3127-5p, hsa-miR-3143, hsa-miR-3150b-3p, hsa-miR-324-3p, hsa-miR-335-5p, hsa-miR-3606-3p, hsa-miR-362-3p, hsa-miR-3622b-5p, hsa-miR-363-5p, hsa-miR-3681-3p, hsa-miR-3689d, hsa-miR-375-3p, hsa-miR-377-5p, hsa-miR-3918, hsa-miR-3973, hsa-miR-4252, hsa-miR-4282, hsa-miR-4446-3p, hsa-miR-4458,
hsa-miR-4483, hsa-miR-4500, hsa-miR-455-3p, hsa-miR-4656, hsa-miR-4680-3p, hsa-miR-4738-5p, hsa-miR-4784, hsa-miR-4793-3p, hsa-miR-4795-5p, hsa-miR-485-5p, hsa-miR-488-3p, hsa-miR-5009-3p, hsa-miR-510-3p, hsa-miR-5197-5p, hsa-miR-519d-3p, hsa-miR-520g-3p, hsa-miR-520h, hsa-miR-541-5p, hsa-miR-543, hsa-miR-548a-5p, hsa-miR-548ab, hsa-miR-548ad-5p, hsa-miR-548ae-5p, hsa-miR-548ak, hsa-miR-548am-5p,
hsa-miR-548ap-5p, hsa-miR-548aq-5p, hsa-miR-548ar-5p, hsa-miR-548as-5p, hsa-miR-548au-5p, hsa-miR-548ay-5p, hsa-miR-548b-5p, hsa-miR-548bb-5p, hsa-miR-548c-5p, hsa-miR-548d-5p, hsa-miR-548h-5p, hsa-miR-548i, hsa-miR-548j-5p, hsa-miR-548o-5p, hsa-miR-548w, hsa-miR-548y, hsa-miR-559, hsa-miR-607, hsa-miR-6086, hsa-miR-6134, hsa-miR-6499-3p, hsa-miR-6507-3p, hsa-miR-6516-5p, hsa-miR-665, hsa-miR-6745,
hsa-miR-6746-5p, hsa-miR-6748-5p, hsa-miR-6756-5p, hsa-miR-6766-5p, hsa-miR-6771-5p, hsa-miR-6796-3p, hsa-miR-6807-5p, hsa-miR-6851-5p, hsa-miR-6880-5p, hsa-miR-6884-5p, hsa-miR-6885-3p, hsa-miR-6888-5p, hsa-miR-7162-3p, hsa-miR-766-3p, hsa-miR-7703, hsa-miR-7847-3p, hsa-miR-8068, hsa-miR-93-5p, hsa-miR-98-5p

microRNA set: positive regulation of receptor catabolic process (GO:2000646)
